Phenotype: resistance to chemicals: absent (methyl methanesulfonate)
Species: Saccharomyces cerevisiae S288C
Database: Saccharomyces Genome Database phenotype annotations
Parent terms: is a resistance to chemicals: absent

Genes whose perturbation gives this phenotype (7):
- RAD51 (recombinase RAD51): reduction of function, classical genetics PMID:25938495; reduction of function, classical genetics PMID:30894431
- MEC1 (protein kinase MEC1): reduction of function, classical genetics PMID:28107343
- RFA1 (replication factor A subunit protein RFA1): null, classical genetics PMID:16966380
- RAD55 (putative DNA-dependent ATPase RAD55): null, classical genetics PMID:16966380
- MRE11 (MRX complex nuclease subunit): reduction of function, classical genetics PMID:34075539
- LCD1 (Lcd1p): null, classical genetics PMID:31369547
- RAD52 (recombinase RAD52): null, classical genetics PMID:16966380; reduction of function, classical genetics PMID:25938495; null, classical genetics PMID:34207997
